Set: collagen fibril organization
Species: Homo sapiens
Database: Harmonizome dataset GO Biological Process Annotations 2015
Description: Any process that determines the size and arrangement of collagen fibrils within an extracellular matrix. (Gene Ontology, GO_0030199)
Link: http://amigo.geneontology.org/amigo/term/GO:0030199
Set type: biological process

Genes (40):
DDR2, SERPINH1, ANXA2, COL5A3, SFRP2, COL5A1, MIA3, MMP11, LOXL2, FOXC1, ATP7A, COL1A1, COL11A2, CYP1B1, TNXB, SCX, LOX, TGFB2, MKX, COL1A2, ADAMTS14, ADAMTS2, COL11A1, GREM1, DPT,
COL14A1, COL3A1, COL2A1, COL5A2, FOXC2, TGFBR1, ADAMTS3, PLOD3, LMX1B, COL12A1, NF1, SERPINF2, P3H1, P4HA1, LUM
